holo-[acyl-carrier-protein] synthase activity
Nakaseomyces glabratus CBS 138, Gene Ontology annotations

Catalysis of the reaction: CoA + substrate-serine = adenosine 3',5'-bisphosphate + substrate-serine-4'-phosphopantetheine. The transfer of the 4'-phosphopantetheine (Ppant) co-factor from coenzyme A to the hydroxyl side chain of the serine residue of acyl- or peptidyl-carrier protein (ACP or PCP) to convert them from the apo to the holo form.

Identifier: GO:0008897
Synonyms: 4'-phosphopantetheinyltransferase activity; alpha-aminoadipate reductase phosphopantetheinyl transferase activity; phosphopantetheinyltransferase activity
Parent terms: is a phosphotransferase activity, for other substituted phosphate groups
Aspect: molecular function
Evidence codes: IEA electronic annotation

Genes annotated directly (1):
- CAGL0E06138g: enables, IEA
